Structure: organism (part 14 of 16)
Species: Drosophila melanogaster
Database: Alliance of Genome Resources curated wild-type expression
Description: An individual member of the species Drosophila melanogaster.
Identifier: FBbt:00000001
Parent terms: is a multicellular structure
Child terms with annotated genes: tagma (6524); embryo (4362); larva (4989); prepupa (2); pupa (51); adult (6896); organ system (7126); male organism (1748); female organism (1141); midline (4)
Further genes annotated only to more specific terms: 4496

Genes expressed here, continued:
- CG31388: (embryonic cycle 5, RNA in situ); (embryonic cycle 8, RNA in situ); 10 more
- CG10561: (embryonic stage 14, RNA in situ); (embryonic stage 15, RNA in situ); 2 more
- snf: (embryonic cycle 6, RNA in situ); (embryonic stage 5, RNA in situ); 20 more
- Lasp: (embryonic stage, immunohistochemistry) PMID:19036801
- CG11722: (embryonic stage 2, RNA in situ); (embryonic cycle 3, RNA in situ); 7 more
- p47: (embryonic stage 10, RNA in situ); (embryonic cycle 8, RNA in situ); 20 more
- CG3246: (embryonic stage 7, RNA in situ); (embryonic cycle 6, RNA in situ); 14 more
- cwo: (embryonic stage 6, RNA in situ); (embryonic stage 9, RNA in situ); 18 more
- CG42518: (embryonic stage 3, RNA in situ); (embryonic stage 1, RNA in situ); 7 more
- Decay: (embryonic cycle 6, northern) PMID:10521468; (blastoderm stage, northern) PMID:10521468; 13 more
- CG7920: (embryonic stage 4, RNA in situ); (embryonic stage 7, RNA in situ); 14 more
- CG30344: (embryonic cycle 4, RNA in situ); (embryonic cycle 6, RNA in situ); 7 more
- CG3919 (uncharacterized protein): (embryonic stage 8, RNA in situ); (embryonic cycle 7, RNA in situ); 12 more
- Art4: (embryonic stage 5, western) PMID:14705965; (embryonic stage 15, northern) PMID:14705965; 53 more
- KCNQ: (embryonic stage 2, RT-PCR) PMID:16267222; (embryonic stage 1, RT-PCR) PMID:16267222
- Aatf: (embryonic stage 6, RNA in situ); (embryonic stage 5, RNA in situ); 14 more
- CG4553: (embryonic stage 5, RNA in situ); (embryonic stage 1, RNA in situ); 20 more
- snRNP-U1-C: (embryonic stage 12, RNA in situ); (embryonic stage 11, RNA in situ); 20 more
- CG4199: (embryonic cycle 4, RNA in situ); (embryonic cycle 8, RNA in situ); 10 more
- TER94: (embryonic stage 6, RNA in situ); (embryonic cycle 6, RNA in situ); 14 more
- snRNP-U1-70K: (embryonic stage 3, RNA in situ); (embryonic stage 12, RNA in situ); 20 more
- alpha-Cat: (embryonic stage 10, immunohistochemistry) PMID:8501118; (embryonic stage 17, immunohistochemistry) PMID:8501118; 19 more
- bowl: (embryonic stage 5, RNA in situ) PMID:9609826; (embryonic stage 5, RNA in situ) PMID:8670819; 4 more
- CG3632: (embryonic stage 4, RNA in situ); (embryonic stage 15, RNA in situ); 20 more
- scf: (embryonic cycle 3, RNA in situ); (embryonic stage 2, RNA in situ); 7 more
- CG8034: (embryonic cycle 3, RNA in situ); (embryonic stage 12, RNA in situ); 15 more
- Wdr62: (embryonic stage 2, RNA in situ); (embryonic cycle 4, RNA in situ); 10 more
- RhoGEF2: (embryonic stage 4, RNA in situ) PMID:9436986; (embryonic cycle 9, RNA in situ) PMID:9436986; 15 more
- snk: (embryonic stage 1, western) PMID:20638387; (blastoderm stage, western) PMID:20638387; 16 more
- Vps35: (embryonic stage 6, RNA in situ); (embryonic stage 13, RNA in situ); 20 more
- halo: (embryonic stage 6, RNA in situ); (embryonic stage 10, RNA in situ); 32 more
- rush: (embryonic stage 3, RNA in situ); (embryonic stage 9, RNA in situ); 20 more
- CG4287: (embryonic cycle 7, RNA in situ); (embryonic stage 2, RNA in situ); 7 more
- Arp8: (embryonic cycle 7, RNA in situ); (embryonic cycle 6, RNA in situ); 16 more
- Srlp: (embryonic stage 2, RNA in situ); (embryonic stage 1, RNA in situ); 7 more
- stumps: (embryonic cycle 4, RNA in situ); (embryonic stage 6, transcript expression) PMID:28860209; 10 more
- Ced-12: (embryonic cycle 8, RNA in situ); (embryonic cycle 6, RNA in situ); 17 more
- EndoB: (embryonic cycle 7, RNA in situ); (embryonic stage 6, RNA in situ); 10 more
- Nepl14: (embryonic stage 3, RNA in situ); (embryonic cycle 7, RNA in situ); 10 more
- Prosbeta2R2: (embryonic stage 5, RNA in situ); (embryonic stage 4, RNA in situ); 1 more
- Rab21: (embryonic stage 10, RNA in situ); (embryonic stage 14, RNA in situ); 8 more
- Act5C: (prepupal stage, in situ reporter) PMID:25581800; (prepupal stage, in situ reporter) PMID:25474322; 96 more
- Eip74EF: (embryonic cycle 8, RNA in situ); (prepupal stage P1, northern) PMID:12812783; 26 more
- l(2)05714: (embryonic stage 3, RNA in situ); (embryonic stage 2, RNA in situ); 10 more
- CG3776: (embryonic stage 3, RNA in situ); (embryonic stage 8, RNA in situ); 20 more
- CG7878: (embryonic cycle 6, RNA in situ); (embryonic stage 2, RNA in situ); 7 more
- CG3386: (embryonic stage 10, RNA in situ); (embryonic cycle 4, RNA in situ); 16 more
- ND-13B: (embryonic cycle 3, RNA in situ); (embryonic stage 3, RNA in situ); 20 more
- Flacc: (embryonic stage 4, RNA in situ); (embryonic stage 4, RNA in situ) PMID:29535189; 39 more
- Dim1: (embryonic stage 6, RNA in situ); (embryonic stage 12, RNA in situ); 16 more
- CG11403: (embryonic stage 9, RNA in situ); (embryonic stage 2, RNA in situ); 14 more
- CG32487: (third instar larval stage, RT-PCR) PMID:19168029
- Cul5 (Cullin 5): (embryonic stage, western) PMID:21869472
- CG12237 (uncharacterized protein): (embryonic cycle 3, RNA in situ); (embryonic cycle 7, RNA in situ); 10 more
- RhoGAP19D: (embryonic stage 16, RNA in situ); (embryonic stage 11, RNA in situ); 16 more
- ref(2)P: (embryonic stage 13, RNA in situ); (embryonic stage 12, RNA in situ); 20 more
- CG12236: (embryonic stage 5, RNA in situ); (embryonic stage 4, RNA in situ); 10 more
- CG1523: (embryonic stage 4, RNA in situ); (embryonic stage 1, RNA in situ); 20 more
- Usp47: (embryonic stage 10, RNA in situ) PMID:8816485; (embryonic stage 10, RNA in situ); 51 more
- asrij: (embryonic cycle 3, RNA in situ); (embryonic stage 6, RNA in situ); 12 more
- Eaf6: (embryonic stage 9, RNA in situ); (embryonic cycle 8, RNA in situ); 16 more
- grn: (embryonic stage 6, RNA in situ) PMID:7559649; (embryonic stage 7, RNA in situ); 18 more
- CG4440 (uncharacterized protein): (embryonic stage 12, RNA in situ); (embryonic stage 4, RNA in situ); 7 more
- PolA1: (embryonic cycle 9, northern) PMID:1429896; (embryonic stage, western) PMID:1429896; 12 more
- mei-P26: (embryonic stage 9, RNA in situ) PMID:21896737; (embryonic cycle 4, RNA in situ); 18 more
- CG2701: (embryonic stage 12, RNA in situ); (embryonic cycle 3, RNA in situ); 20 more
- tal-3A: (embryonic stage 4, RNA in situ); (embryonic stage 5, RNA in situ); 1 more
- zf30C: (embryonic stage 14, RNA in situ); (embryonic stage 3, RNA in situ); 20 more
- mir-8: (third instar larval stage, northern) PMID:20005803
- l(2)k09913: (embryonic cycle 6, RNA in situ); (embryonic stage 3, RNA in situ); 20 more
- l(3)mbt: (embryonic cycle 7, RNA in situ); (embryonic cycle 5, RNA in situ); 11 more
- CG18609: (adult stage, RT-PCR) PMID:30554999
- sca: (embryonic stage 5, RNA in situ) PMID:1505521
- CG11601: (embryonic cycle 3, RNA in situ); (embryonic stage 5, RNA in situ); 10 more
- jhamt: (pupal stage P5(ii), RT-PCR) PMID:18549957; (pharate adult stage P10, RT-PCR) PMID:18549957; 29 more
- Vps25: (embryonic stage 9, RNA in situ); (embryonic stage 12, RNA in situ); 20 more
- sgg: (embryonic stage 1, RNA in situ); (embryonic cycle 4, RNA in situ); 51 more
- Cow: (gastrula stage, RNA in situ) PMID:25360738; (embryonic stage 8, RNA in situ) PMID:25360738; 10 more
- spir: (embryonic stage 5, RNA in situ); (embryonic stage 4, RNA in situ); 10 more
- bonsai: (embryonic stage 6, RNA in situ); (embryonic stage 2, RNA in situ); 11 more
- pie: (embryonic cycle 4, RNA in situ); (embryonic cycle 5, RNA in situ); 10 more
- IntS4: (embryonic cycle 3, RNA in situ); (embryonic stage 7, RNA in situ); 12 more
- CNBP: (embryonic stage 16, RNA in situ); (embryonic stage 11, RNA in situ); 20 more
- Col4a1: (embryonic stage, in situ reporter)
- r-l: (embryonic stage 8, RNA in situ); (embryonic stage 7, RNA in situ); 14 more
- sced: (embryonic cycle 3, RNA in situ); (embryonic cycle 5, RNA in situ); 7 more
- cl: (embryonic stage 4, RNA in situ); (embryonic cycle 3, RNA in situ); 12 more
- CG9643: (embryonic stage 10, RNA in situ); (embryonic stage 11, RNA in situ); 16 more
- Mic26-27: (embryonic cycle 7, RNA in situ); (embryonic stage 2, RNA in situ); 7 more
- dco: (embryonic cycle 3, RNA in situ); (embryonic cycle 5, RNA in situ); 12 more
- Kcmf1: (embryonic cycle 6, RNA in situ); (embryonic stage 1, RNA in situ); 7 more
- CG14327: (embryonic stage 15, RNA in situ); (embryonic stage 13, RNA in situ); 4 more
- Cyp4c3: (embryonic stage 2, RNA in situ) PMID:19289821; (embryonic stage 1, RNA in situ) PMID:19289821
- CG4953: (embryonic cycle 6, RNA in situ); (embryonic stage 1, RNA in situ); 10 more
- Gp210: (embryonic stage 13, immunohistochemistry) PMID:2517292; (embryonic stage 12, immunohistochemistry) PMID:2517292
- CG15765: (embryonic stage 1, RNA in situ); (embryonic cycle 7, RNA in situ); 7 more
- Vajk1: (embryonic stage 6, RNA in situ) PMID:28860209; (embryonic stage 6, transcript expression) PMID:28860209
- insv: (embryonic cycle 4, RNA in situ); (embryonic cycle 6, RNA in situ); 16 more
- Scm: (embryonic stage 12, RNA in situ); (embryonic stage 5, RNA in situ); 17 more
- mys: (embryonic cycle 8, RNA in situ); (embryonic stage 1, RNA in situ); 10 more
- Adat1: (blastoderm stage, RNA in situ) PMID:10629039
- Atf3: (embryonic stage 8, RNA in situ); (prepupal stage P4, RT-PCR) PMID:20023169; 21 more
- wdb: (embryonic stage 14, RNA in situ) PMID:21896737; (embryonic stage 17, RNA in situ) PMID:21896737; 9 more
- Elba3: (embryonic stage 4, RNA in situ); (embryonic stage 5, RNA in situ); 1 more
- Gyc76C: (embryonic stage 2, RNA in situ) PMID:7706258
- Dyrk3: (embryonic stage 9, RNA in situ); (embryonic stage 14, RNA in situ); 20 more
- Irp-1B (Iron regulatory protein 1B): (embryonic stage, RNA in situ) PMID:9660175
- CG11906 (uncharacterized protein): (embryonic stage 14, RNA in situ); (embryonic stage 9, RNA in situ); 20 more
- CG14805: (embryonic stage 14, RNA in situ); (embryonic cycle 7, RNA in situ); 20 more
- Gs1: (embryonic stage 2, RNA in situ); (embryonic cycle 4, RNA in situ); 11 more
- ninaD: (second instar larval stage, RT-PCR) PMID:17344064; (embryonic stage, RT-PCR) PMID:17344064; 2 more
- MED30: (embryonic stage 1, RNA in situ); (embryonic stage 2, RNA in situ); 12 more
- vret: (embryonic stage 3, RNA in situ); (embryonic stage 4, RNA in situ); 10 more
- CG32817: (embryonic cycle 3, RNA in situ); (embryonic cycle 5, RNA in situ); 7 more
- AsnRS: (embryonic stage, RNA in situ) PMID:10233165
- Echs1: (embryonic stage 6, RNA in situ); (embryonic cycle 3, RNA in situ); 10 more
- CG1662: (embryonic cycle 4, RNA in situ); (embryonic cycle 3, RNA in situ); 7 more
- Rint1: (embryonic cycle 4, RNA in situ); (embryonic stage 8, RNA in situ); 20 more
- CG14883: (embryonic stage 4, RNA in situ); (embryonic stage 3, RNA in situ); 10 more
- wech: (embryonic cycle 5, RNA in situ); (embryonic stage 4, RNA in situ) PMID:21896737; 45 more
- ftz: (embryonic stage 5, RNA in situ) PMID:10973955; (embryonic stage 5, RNA in situ); 63 more
- Cyp40: (embryonic stage 8, RNA in situ); (embryonic stage 2, RNA in situ); 14 more
- nmo: (embryonic stage 16, RNA in situ) PMID:21896737; (embryonic stage 11, in situ reporter) PMID:20398650; 47 more
- Cdc50: (embryonic cycle 8, RNA in situ); (embryonic stage 1, RNA in situ); 16 more
- Gle1: (embryonic cycle 7, RNA in situ); (embryonic stage 4, RNA in situ); 10 more
- CG8728: (embryonic stage 16, RNA in situ); (embryonic stage 14, RNA in situ); 16 more
- Hrb98DE: (embryonic stage 3, RNA in situ); (embryonic stage 8, RNA in situ); 22 more
- daed: (embryonic cycle 3, RNA in situ); (embryonic cycle 8, RNA in situ); 12 more
- Bap60: (embryonic stage 12, RNA in situ); (embryonic cycle 4, RNA in situ); 17 more
- Hsc70-5: (embryonic cycle 6, RNA in situ); (embryonic cycle 8, RNA in situ); 7 more
- Sirt4: (embryonic stage 5, RNA in situ); (embryonic stage 6, RNA in situ); 1 more
- OXA1L: (embryonic cycle 7, RNA in situ); (embryonic stage 2, RNA in situ); 7 more
- Muc68Ca: (first instar larval stage, RT-PCR) PMID:18725942; (third instar larval stage, RT-PCR) PMID:18725942
- mirr: (embryonic stage 10, in situ reporter) PMID:9136934; (embryonic stage 10, RNA in situ) PMID:9136934; 1 more
- retinin: (pupal stage, northern) PMID:18828839
- CG15382 (uncharacterized protein): (embryonic stage 4, RNA in situ); (embryonic stage 5, RNA in situ); 1 more
- Muc30E: (pupal stage, RT-PCR) PMID:18725942; (embryonic stage, RT-PCR) PMID:18725942
- Septin5 (Septin 5): (embryonic stage 4, RNA in situ); (embryonic stage 7, RNA in situ); 5 more
- CG5541: (embryonic cycle 3, RNA in situ); (embryonic stage 2, RNA in situ); 10 more
- Rbsn-5: (embryonic cycle 4, RNA in situ); (embryonic stage 2, RNA in situ); 7 more
- gnu: (embryonic stage 2, immunohistochemistry) PMID:12756181; (embryonic stage 1, immunohistochemistry) PMID:12756181
- Ptp10D (Protein tyrosine phosphatase 10D): (adult stage, western) PMID:17442824
- CG6683: (embryonic stage 5, RNA in situ); (embryonic cycle 6, RNA in situ); 12 more
- Cyp6a2: (embryonic stage 1, RNA in situ) PMID:19289821; (embryonic stage 2, RNA in situ) PMID:19289821
- Vps28: (embryonic stage 8, RNA in situ); (embryonic stage 4, RNA in situ); 16 more
- Bx: (embryonic cycle 5, RNA in situ); (embryonic cycle 4, RNA in situ); 7 more
- mus81: (embryonic cycle 7, RNA in situ); (embryonic cycle 5, RNA in situ); 7 more
- vih: (embryonic stage 13, RNA in situ); (embryonic stage 6, RNA in situ); 20 more
- CG12909: (embryonic cycle 6, RNA in situ); (embryonic stage 5, RNA in situ); 12 more
- CG2150: (embryonic stage 6, RNA in situ); (embryonic cycle 4, RNA in situ); 16 more
- Vdup1: (embryonic stage 4, western) PMID:18262515; (embryonic cycle 9, western) PMID:18262515; 20 more
- Nsun5: (embryonic stage 11, RNA in situ); (embryonic stage 15, RNA in situ); 20 more
- CG17270: (embryonic cycle 6, RNA in situ); (embryonic stage 4, RNA in situ); 10 more
- E(spl)m8-HLH: (embryonic stage 4, RNA in situ); (prepupal stage, RT-PCR) PMID:19348652; 13 more
- cact: (embryonic cycle 5, northern) PMID:1423618; (embryonic cycle 6, northern) PMID:1423618; 23 more
- CG10336: (embryonic stage 5, RNA in situ); (embryonic cycle 6, RNA in situ); 10 more
- Duba: (embryonic stage 7, RNA in situ); (embryonic cycle 7, RNA in situ); 20 more
- CG7997: (embryonic cycle 6, RNA in situ); (embryonic stage 1, RNA in situ); 10 more
- mRpL52: (embryonic stage 5, RNA in situ); (embryonic cycle 3, RNA in situ); 16 more
- CG32512: (embryonic stage 5, RNA in situ); (embryonic stage 3, RNA in situ); 10 more
- RecQ4: (embryonic stage 5, RNA in situ); (embryonic cycle 4, RNA in situ); 26 more
- RpL27: (embryonic cycle 3, RNA in situ); (embryonic stage 16, RNA in situ); 20 more
- TBC1D5: (embryonic cycle 4, RNA in situ); (embryonic cycle 8, RNA in situ); 20 more
- Cdc42: (embryonic cycle 5, RNA in situ); (embryonic stage 10, RNA in situ); 16 more
- GluRIIA: (embryonic stage 16, northern) PMID:1681587; (embryonic stage 17, northern) PMID:1681587
- Reph: (embryonic stage 12, RNA in situ); (embryonic stage 16, RNA in situ); 20 more
- sgll: (embryonic cycle 4, RNA in situ); (embryonic cycle 5, RNA in situ); 10 more
- Naam: (embryonic cycle 7, RNA in situ); (embryonic cycle 8, RNA in situ); 7 more
- CG11267: (embryonic cycle 7, RNA in situ); (embryonic stage 3, RNA in situ); 7 more
- DNAlig4: (embryonic cycle 8, RNA in situ); (embryonic stage 2, RNA in situ); 7 more
- Rab2: (embryonic cycle 3, RNA in situ); (embryonic cycle 6, RNA in situ); 21 more
- SCCRO4 (Squamous cell carcinoma-related oncogene 4): (embryonic stage 1, RNA in situ); (embryonic stage 6, RNA in situ); 16 more
- CG9932: (embryonic stage 2, RNA in situ); (embryonic stage 5, RNA in situ); 10 more
- SdhB: (embryonic stage 3, RNA in situ); (embryonic cycle 8, RNA in situ); 7 more
- CG10936: (embryonic stage 12, RNA in situ); (embryonic stage 11, RNA in situ)
- Strica (Ser/Thr-rich caspase): (embryonic cycle 5, RNA in situ) PMID:11550090; (extended germ band stage, RNA in situ) PMID:11550090; 36 more
- cnn: (embryonic cycle 7, northern) PMID:9548723; (embryonic cycle 8, northern) PMID:9548723; 28 more
- CG5885: (embryonic cycle 5, RNA in situ); (embryonic cycle 7, RNA in situ); 7 more
- capu: (embryonic cycle 3, RNA in situ); (embryonic cycle 4, RNA in situ); 7 more
- mtm: (embryonic stage 13, RNA in situ); (embryonic cycle 3, RNA in situ); 13 more
- CG18599: (embryonic stage 3, RNA in situ); (embryonic cycle 3, RNA in situ); 20 more
- Polr3C: (embryonic stage 3, RNA in situ); (embryonic stage 11, RNA in situ); 16 more
- CG30159: (embryonic cycle 8, RNA in situ); (embryonic cycle 5, RNA in situ); 7 more
- yemG3a (yema gene 3a): (embryonic cycle 6, dot blot) PMID:1699639; (embryonic stage 4, dot blot) PMID:1699639; 15 more
- CG8237: (embryonic stage 1, RNA in situ); (embryonic stage 13, RNA in situ); 20 more
- Su(var)205: (embryonic stage 4, RNA in situ); (embryonic stage 5, RNA in situ); 17 more
- CG10413: (embryonic stage 2, RNA in situ) PMID:19828839; (embryonic stage 5, RNA in situ); 25 more
- CG13921: (embryonic stage 9, RNA in situ); (embryonic stage 2, RNA in situ); 16 more
- Coq3: (embryonic cycle 5, RNA in situ); (embryonic stage 6, RNA in situ); 10 more
- PolI: (embryonic stage 8, RNA in situ); (embryonic stage 2, RNA in situ); 12 more
- Sox14: (wandering third instar larval stage, northern) PMID:20803583; (prepupal stage P1, northern) PMID:20803583; 5 more
- CG31344: (embryonic stage 1, RNA in situ); (embryonic cycle 6, RNA in situ); 7 more
- Arr2: (adult stage, western) PMID:22855823
- alpha-Man-IIa: (embryonic cycle 6, RNA in situ); (embryonic stage 5, RNA in situ); 14 more
- Cpr50Cb: (embryonic stage 2, RNA in situ); (embryonic stage 1, RNA in situ); 7 more
- CG2310: (embryonic stage 4, RNA in situ); (embryonic cycle 7, RNA in situ); 10 more
- su(r): (embryonic stage 17, northern) PMID:8749395
- Dlip3 (Dorsal interacting protein 3): (embryonic cycle 4, RNA in situ); (embryonic stage 3, RNA in situ); 12 more
- Stlk: (embryonic cycle 8, RNA in situ); (embryonic stage 5, RNA in situ); 10 more
- CG32756: (embryonic cycle 3, RNA in situ); (embryonic stage 1, RNA in situ); 7 more
- Tet (Ten-Eleven Translocation (TET) family protein): (embryonic stage 11, RNA in situ); (embryonic stage, western) PMID:25936838; 1 more
- Gnf1: (embryonic cycle 8, RNA in situ); (embryonic stage 2, RNA in situ); 9 more
- mRF1 (mitochondrial translation release factor 1): (embryonic cycle 7, RNA in situ); (embryonic cycle 5, RNA in situ); 7 more
- CPT2: (embryonic cycle 5, RNA in situ); (embryonic cycle 4, RNA in situ); 7 more
- mib2: (embryonic stage 2, RNA in situ); (embryonic stage 6, RNA in situ); 10 more
- CG12895: (embryonic stage 5, RNA in situ); (embryonic stage 9, RNA in situ); 5 more
- Cdep: (embryonic stage 7, RNA in situ); (embryonic stage 8, RNA in situ); 4 more
- mms4 (Methyl methanesulfonate sensitivity 4): (embryonic cycle 3, RNA in situ); (embryonic stage 6, RNA in situ); 14 more
- Ptp4E: (embryonic stage 13, RNA in situ); (embryonic stage 2, RNA in situ); 20 more
- CG14995: (embryonic stage 2, RNA in situ); (embryonic cycle 6, RNA in situ); 7 more
- TfIIA-L: (embryonic stage 9, RNA in situ); (embryonic stage 6, RNA in situ); 20 more
- Rift (Riboflavin transporter): (embryonic stage 5, RNA in situ); (embryonic stage 4, RNA in situ); 10 more
- wrd: (embryonic stage 16, RNA in situ); (embryonic stage 10, RNA in situ); 20 more
- Ts: (embryonic stage 1, RNA in situ); (embryonic stage 6, RNA in situ); 10 more
- CG6420 (uncharacterized protein): (embryonic cycle 8, RNA in situ); (embryonic stage 3, RNA in situ); 7 more
- lectin-46Cb: (embryonic cycle 6, RNA in situ); (embryonic cycle 8, RNA in situ); 10 more
- Cep135: (embryonic stage 12, RNA in situ); (embryonic stage 3, RNA in situ); 16 more
- Flo1: (embryonic stage 2, RNA in situ); (embryonic cycle 3, RNA in situ); 12 more
- ATPsynD: (embryonic stage 8, RNA in situ); (embryonic stage 2, RNA in situ); 16 more
- whd: (embryonic stage 6, RNA in situ); (embryonic stage 4, RNA in situ); 10 more
- CG8206: (embryonic cycle 5, RNA in situ); (embryonic stage 5, RNA in situ); 10 more
- Aduk: (embryonic cycle 4, RNA in situ); (embryonic cycle 7, RNA in situ); 10 more
- CG17198: (adult stage, RT-PCR) PMID:18719403
- CG30491: (embryonic stage 1, RNA in situ); (embryonic cycle 5, RNA in situ); 7 more
- Ctf4: (embryonic stage 3, RNA in situ); (embryonic cycle 7, RNA in situ); 7 more
- pdgy: (embryonic stage 8, RNA in situ); (embryonic cycle 5, RNA in situ); 12 more
- CG3402: (embryonic cycle 4, RNA in situ); (embryonic cycle 6, RNA in situ); 11 more
- CG3420: (embryonic stage 2, RNA in situ); (embryonic stage 1, RNA in situ); 14 more
- dgt2: (embryonic cycle 6, RNA in situ); (embryonic stage 9, RNA in situ); 13 more
- Mgat3: (embryonic stage 3, RNA in situ); (embryonic cycle 5, RNA in situ); 10 more
- CG8152: (embryonic cycle 6, RNA in situ); (embryonic stage 2, RNA in situ); 20 more
- Pabp2: (embryonic stage 10, RNA in situ); (embryonic cycle 3, RNA in situ); 34 more
- Akt: (embryonic stage, western) PMID:15712201; (embryonic cycle 8, northern) PMID:7876156; 33 more
- Gga: (embryonic stage 3, RNA in situ); (embryonic stage 5, RNA in situ); 10 more
- ebi: (embryonic stage 7, RNA in situ); (embryonic stage 8, RNA in situ); 22 more
- Ublcp1: (embryonic cycle 8, RNA in situ); (embryonic cycle 5, RNA in situ); 12 more
- mfas: (embryonic stage 4, RNA in situ); (embryonic stage 5, RNA in situ); 1 more
- CG11123 (uncharacterized protein): (embryonic stage 14, RNA in situ); (embryonic stage 4, RNA in situ); 20 more
- Tbcb (Tubulin-binding cofactor B): (embryonic stage 6, RNA in situ); (embryonic stage 3, RNA in situ); 10 more
- bbx: (embryonic stage 14, RNA in situ); (embryonic cycle 3, RNA in situ); 20 more
- Sema2a: (embryonic cycle 3, RNA in situ); (embryonic stage 8, RNA in situ); 20 more
- CG6678: (embryonic stage 2, RNA in situ); (embryonic stage 3, RNA in situ); 7 more
- Gyf: (early third instar larval stage, western) PMID:26086452; (third instar larval stage, western) PMID:26086452; 84 more
- CG9426: (embryonic cycle 4, RNA in situ); (embryonic cycle 6, RNA in situ); 7 more
- M1BP: (embryonic stage 2, RNA in situ); (embryonic stage 12, RNA in situ); 12 more
- CG17036: (embryonic cycle 5, RNA in situ); (embryonic cycle 4, RNA in situ); 7 more
- trx: (embryonic stage 9, northern) PMID:2566995; (embryonic cycle 7, northern) PMID:2566995; 46 more
- Ype: (prepupal stage P4(ii), northern) PMID:11240639; (pharate adult stage P11, northern) PMID:11240639; 29 more
- Impbeta11: (embryonic cycle 8, western) PMID:20392948; (blastoderm stage, western) PMID:20392948; 21 more
- CG2260 (uncharacterized protein): (embryonic cycle 4, RNA in situ); (embryonic stage 5, RNA in situ); 10 more
- ry: (embryonic stage 4, RNA in situ) PMID:2612903; (embryonic stage 5, RNA in situ) PMID:2612903
- LSm7: (embryonic stage 15, RNA in situ); (embryonic stage 16, RNA in situ); 20 more
- Dhx15: (embryonic stage 16, RNA in situ); (embryonic cycle 5, RNA in situ); 20 more
- mir-ban: (P-stage, northern) PMID:12679032; (pharate adult stage P12(ii), northern) PMID:12679032; 41 more
- Prp31: (embryonic stage 9, RNA in situ); (embryonic stage 11, RNA in situ); 20 more
- mora: (embryonic cycle 5, RNA in situ); (embryonic cycle 6, RNA in situ); 16 more
- CG13894: (embryonic stage 8, RNA in situ); (embryonic stage 7, RNA in situ); 16 more
- AIMP2: (embryonic stage 15, RNA in situ); (embryonic stage 11, RNA in situ); 20 more
- CG17780: (embryonic stage 3, RNA in situ); (embryonic stage 10, RNA in situ); 18 more
- CG6813: (embryonic stage 1, RNA in situ); (embryonic cycle 7, RNA in situ); 7 more
- AOX3: (embryonic cycle 4, RNA in situ); (embryonic stage 4, RNA in situ); 10 more
- STUB1: (embryonic cycle 4, RNA in situ); (embryonic stage 5, RNA in situ); 10 more
- EMC5: (embryonic cycle 7, RNA in situ); (embryonic cycle 6, RNA in situ); 10 more
- Nmd3: (embryonic stage 8, RNA in situ); (embryonic stage 5, RNA in situ); 14 more
- CG8839: (embryonic cycle 7, RNA in situ); (embryonic stage 3, RNA in situ); 7 more
- dmGlut: (embryonic stage, in situ reporter)
- Snap29: (embryonic cycle 3, RNA in situ); (embryonic stage 14, RNA in situ); 13 more
- CG4483: (adult stage, RT-PCR) PMID:18719403
- Rbp6: (embryonic stage 16, RNA in situ) PMID:21896737; (embryonic stage 17, RNA in situ) PMID:21896737; 9 more
- alpha-Man-Ia: (embryonic stage 13, RNA in situ); (embryonic cycle 5, RNA in situ); 29 more
- p38a: (embryonic cycle 5, RNA in situ); (embryonic cycle 3, RNA in situ); 8 more
- Pak (p21-activated kinase): (embryonic cycle 6, RNA in situ); (embryonic stage, northern) PMID:8628256; 12 more
- MAGE: (embryonic stage 4, RNA in situ); (embryonic cycle 8, RNA in situ); 13 more
- anchor: (embryonic stage 6, RNA in situ); (embryonic stage 4, RNA in situ); 10 more
- hll: (embryonic stage 6, transcript expression) PMID:28860209; (embryonic stage 6, RNA in situ) PMID:28860209
- CG7745: (embryonic stage 9, RNA in situ); (embryonic stage 4, RNA in situ); 20 more
- Ostgamma: (embryonic stage 16, RNA in situ); (embryonic stage 9, RNA in situ); 20 more
- BigH1: (embryonic stage 4, RNA in situ); (embryonic stage 3, western) PMID:24055651; 21 more
- CG7379: (embryonic cycle 6, RNA in situ); (embryonic stage 13, RNA in situ); 20 more
- CG4101 (uncharacterized protein): (embryonic stage 16, RNA in situ); (embryonic stage 8, RNA in situ); 20 more
- san: (embryonic stage 5, RNA in situ); (embryonic stage 2, RNA in situ); 12 more
- CG31549: (embryonic stage 1, RNA in situ); (embryonic cycle 7, RNA in situ); 10 more
- mir-1: (embryonic stage 6, RNA in situ) PMID:16330759; (embryonic stage 5, RNA in situ) PMID:16330759
- wus: (embryonic stage 1, RNA in situ); (embryonic stage 2, RNA in situ); 7 more
- Nct: (embryonic stage 9, RNA in situ); (embryonic stage 3, RNA in situ); 14 more
- stwl: (embryonic stage 3, RNA in situ); (embryonic stage 8, RNA in situ); 16 more
- CG15528: (embryonic stage 4, RNA in situ); (embryonic cycle 4, RNA in situ); 10 more
- aop (anterior open): (embryonic stage 1, RNA in situ); (embryonic stage 15, RNA in situ); 21 more
- Baldspot: (embryonic stage 4, RNA in situ) PMID:17666430; (embryonic cycle 4, RNA in situ); 19 more
- bcd: (embryonic cycle 8, RNA in situ); (embryonic cycle 8, protein expression) PMID:3383244; 106 more
- rept: (embryonic cycle 8, RNA in situ) PMID:11080158; (embryonic stage 9, RNA in situ); 24 more
- Agpat3: (embryonic stage 15, RNA in situ); (embryonic stage 2, RNA in situ); 20 more
- eIF3b: (embryonic cycle 7, RNA in situ); (embryonic stage 9, RNA in situ); 20 more
- Idh3a: (embryonic cycle 6, RNA in situ); (embryonic stage 1, RNA in situ); 20 more
- Atac2: (embryonic cycle 4, RNA in situ); (embryonic stage 6, RNA in situ); 16 more
- Pcmt: (embryonic cycle 7, RNA in situ); (embryonic stage 12, RNA in situ); 20 more
- 14-3-3zeta: (embryonic stage, in situ reporter)
- sfl: (embryonic cycle 5, northern) PMID:10421372; (embryonic stage 3, northern) PMID:10421372; 9 more
- CG7987: (embryonic stage 4, RNA in situ); (embryonic stage 9, RNA in situ); 20 more
- CG5850: (embryonic cycle 7, RNA in situ); (embryonic cycle 4, RNA in situ); 10 more
- mod: (embryonic cycle 6, RNA in situ); (embryonic stage 9, RNA in situ); 20 more
- flw: (embryonic cycle 5, RNA in situ); (embryonic cycle 7, RNA in situ); 10 more
- CG30440: (embryonic stage 3, RNA in situ); (embryonic cycle 4, RNA in situ); 10 more
- Dscam1: (embryonic stage 9, RNA in situ); (embryonic stage 6, RNA in situ); 7 more
- Klf15: (embryonic stage 5, RNA in situ); (embryonic stage 2, RNA in situ); 10 more
- Arl4: (embryonic cycle 5, RNA in situ); (embryonic cycle 3, RNA in situ); 7 more
- CG8209: (embryonic stage 8, RNA in situ); (embryonic stage 3, RNA in situ); 20 more
- frc: (embryonic stage 5, RNA in situ); (embryonic stage 11, RNA in situ); 20 more
- Non2: (embryonic cycle 7, RNA in situ); (embryonic stage 11, RNA in situ); 20 more
- CG32344: (embryonic stage 6, RNA in situ); (embryonic stage 12, RNA in situ); 16 more
- CG14647: (embryonic cycle 7, RNA in situ); (embryonic stage 3, RNA in situ); 7 more
- CG11790: (embryonic stage 1, RNA in situ); (embryonic stage 3, RNA in situ); 7 more
- Pex1 (Peroxin 1): (embryonic cycle 3, RNA in situ); (embryonic cycle 7, RNA in situ); 7 more
- Sou: (embryonic cycle 5, RNA in situ); (embryonic cycle 7, RNA in situ); 7 more
- APC7: (embryonic stage 3, RNA in situ); (embryonic stage 6, RNA in situ); 10 more
- alpha-Est6: (pharate adult stage P12, northern) PMID:12974951; (day 1 of adulthood, northern) PMID:12974951; 24 more
- crm: (embryonic stage 2, RNA in situ); (embryonic stage 4, RNA in situ); 20 more
- Imp: (embryonic stage 4, RNA in situ); (embryonic cycle 4, RNA in situ) PMID:10940634; 26 more
- CG16812: (embryonic stage 15, RNA in situ); (embryonic stage 9, RNA in situ); 20 more
- Delta (delta): (embryonic stage 5, RNA in situ) PMID:2128477; (embryonic stage 6, RNA in situ); 15 more
- abs (abstrakt): (gastrula stage, RNA in situ) PMID:10704843; (embryonic cycle 4, RNA in situ); 50 more
- rogdi: (embryonic stage 3, RNA in situ); (embryonic cycle 3, RNA in situ); 10 more
- Drsl2: (prepupal stage P3, RT-PCR) PMID:18657321; (prepupal stage, RT-PCR) PMID:18657321; 29 more
- Rab23: (embryonic stage 1, RNA in situ); (embryonic stage 3, RNA in situ); 10 more
- CG15643: (embryonic cycle 6, RNA in situ); (embryonic stage 1, RNA in situ); 7 more
- Taf8: (embryonic cycle 8, RNA in situ); (embryonic stage 7, RNA in situ); 14 more
- CG11586: (embryonic stage 2, RNA in situ); (embryonic cycle 7, RNA in situ); 7 more
- ea: (embryonic stage 6, northern) PMID:2492450; (embryonic cycle 7, western) PMID:1425342; 38 more
- GstD3: (embryonic stage 14, RNA in situ); (embryonic stage 3, RNA in situ); 15 more
- CG9205: (embryonic stage 4, RNA in situ); (embryonic cycle 5, RNA in situ); 10 more
- Mcm7: (embryonic cycle 6, RNA in situ); (embryonic stage 7, RNA in situ); 16 more
- CG10444: (embryonic stage 3, RNA in situ); (embryonic stage 1, RNA in situ); 7 more
- TyrR: (pupal stage, northern) PMID:16274665; (early third instar larval stage, northern) PMID:16274665; 52 more
- loqs: (embryonic cycle 8, RNA in situ); (embryonic stage 10, RNA in situ); 12 more
- su(f): (embryonic stage 13, RNA in situ); (embryonic stage 3, RNA in situ); 20 more
- CG31776 (uncharacterized protein): (embryonic cycle 4, RNA in situ) PMID:16251381; (embryonic cycle 8, RNA in situ) PMID:16251381; 7 more
- stai: (embryonic cycle 7, RNA in situ) PMID:11854423; (adult stage, northern) PMID:11854423; 33 more
- Kebab: (embryonic stage 6, RNA in situ); (embryonic stage 3, RNA in situ); 10 more
- Rac2: (embryonic stage 3, RNA in situ); (embryonic cycle 6, RNA in situ); 14 more
- CG15601: (embryonic stage 15, RNA in situ); (embryonic stage 4, RNA in situ); 20 more
- CG1847: (embryonic cycle 3, RNA in situ); (embryonic cycle 7, RNA in situ); 11 more
- CG17712: (embryonic stage 6, RNA in situ); (embryonic stage 5, RNA in situ); 20 more
- CG2921: (embryonic stage 3, RNA in situ); (embryonic cycle 6, RNA in situ); 10 more
- CG8414: (embryonic stage 7, RNA in situ); (embryonic cycle 6, RNA in situ); 16 more
- SpdS: (embryonic stage 3, RNA in situ); (embryonic cycle 5, RNA in situ); 7 more
- Kap-alpha3: (embryonic stage 3, RNA in situ); (embryonic cycle 8, RNA in situ); 20 more
